ZFP82 (ZFP82 zinc finger protein)
Homo sapiens, ChEA3 tissue library, ovary

Content: genes co-expressed with the factor in samples of this tissue

Co-expressed genes (300):
SPDYE21 KRT8P50 TRBV16 AZU1 RP11-157K17.5 ZNF542P AC019185.2 DYNC1I2P1 RP11-810F22.1 DND1 RP11-288H12.3 ZNF799 AL360294.1 RP11-109M19.4 AC093166.3 HIGD1AP9 RAC1P5 MTND6P32 AJ239321.3 CDC42BPG RP11-108M12.2 RP11-525E9.1 RP11-72B4.2 MTND3P12 RP11-707O23.5
RP11-260A9.1 ALG1L12P LYPLA2P3 AC133965.1 OR7E13P UBE2L2 RP11-478C6.2 USP41P RP11-1H15.1 KRTAP9-6 MYBPC2 CTC-512J12.7 RP11-39E3.5 RP11-228M15.1 TRBV24-1 CIRSR GBP6 WASH4P RHEBP1 ATP5F1AP4 RP11-1236K1.8 TRIM26BP CTD-2555K7.3 AC003002.4 HMGXB4
ZNF670 TRAV24 C3orf49 ICAM2 AP000889.1 MRPS17P1 KIF28P RP11-758M4.3 RP11-301M17.1 ZNF833P PIN4P1 RP11-588L15.1 USP9YP3 OR7A19P TRBV5-7 MPPED2 OR52E4 PCDHGA8 DLEU7 RP3-511B24.5 SLC52A1 UGT8 H3P26 PPM1AP1 RP11-397P13.6
ADAM20P1 ZNF454 AP006285.1 AP006285.2 ENTREP2 GCNT7 CICP22 REP15 RP11-259P15.4 MYF6 CYP4F62P CNN3 ZNF713 ZNF365 ARMH4 TRBV15 ZNF541 RP11-341D18.6 RP11-23E10.4 PRSS27 RP1-102G20.2 RP11-752P2.1 CTD-2301A4.3 RP11-712B9.6 BPHL
FAM218A RP11-466F5.6 RP11-4K3__A.3 ANKRD19P ARGFXP2 CHRM4 GP6 PROX2 POPDC1 SPDYE3 CCDC186 BDKRB2 FFAR1 XXBAC-B562F10.11 AC005752.10 APELA RP11-209M4.1 SRMP2 RP11-468H14.1 AC008155.1 P4HA3 GAPDHP21 FMO5 KLK3 RP4-718P11.1
OR7E128P SHE CHD9 GPR37L1 KIAA0825 PPIG GYG2P1 IFT43 AC006262.11 IGKV1OR9-2 TPM3P9 RP11-71H17.1 RP11-12A20.6 RPS10P2 RP11-680E19.1 DUS2 CSNK1E ZNF529 UBE2CP1 TMEM81 RP3-425P12.4 SFXN2 NAGK IDI2 SRGAP2B
C2orf92 PNMA3 RNF41 HLA-F RP11-322E11.1 RP11-298A10.1 RP11-3D23.1 RP13-585F24.1 OLA1P3 DBF4B ZFP41 HOXC5 SMYD4 MVB12B AC019109.1 TXLNA BRICD5 NSUN2 ZNF28 RAB17 CPEB4 KLHL32 DNAJB7 TCTN1 FLVCR1
ZBTB8B ATP7B BCL2L14 CFAP92 KCTD19 ACTR3C AL354828.1 MLANA PIBF1 TDRD12 CIMAP1A STMND1 ZNF266 RP11-144O23.8 ZNF527 SHROOM4 AC011530.4 POLR3A YWHAEP5 BTBD19 IRF4 KRABD5 PXMP4 VN1R83P RPS18P9
AC069542.1 DUXAP7 OR1X5P RP11-41L14.1 PVRIG2P EPS15 RP5-890O15.3 CCDC90B KLLN PSMC1P13 RAG2 AC008686.1 FAM131A ZSCAN12 MTHFD2P4 RPL21P18 CTD-2522B17.8 NBPF15 LYAR CARS1P1 RP11-209A2.1 HMGB3P12 RP5-1065J22.4 REXO1L4P BMP2KL
IQCB2P VHLL RP11-1060J15.5 RP11-524L6.4 TMEM68 CDV3P1 WBP11P1 CSTF1 SNX18P2 ZNF969P ZNF135 OR6F1 ITIH6 OR1P1 ADAMTS5 THAP12P7 RP11-832N8.1 CTD-2410N18.5 DIRC1 KRT18P33 RP11-466G12.3 FGFR3P1 NOL8P1 KCNJ15 RPL21P40
CCDC27 CLK3 RP11-112J1.1 GAPDHP2 FBXO36 HMBOX1 RP11-113K21.3 SLC71A3P OR2BH1P RP11-950K24.2 RP11-423F24.3 TPT1P4 HAP1 RP11-651J20.1 SLC35E2A BTF3L4P1 SCD5 B3GALNT1P1 ASPA JAM2 CDIN1 RPL21P123 TOGARAM1 RP11-90P5.1 TAS2R46
ANKRD18EP MTCO2P23 RP11-433P17.1 AC068657.2 RCC2P4 ATP10B RP11-460N20.7 TARDBPP1 CXorf38 CH17-8C20.5 RP13-580B18.2 RP11-351I21.6 SLC22A11 SAXO5 NAAA URAHP CASP8 RP11-597A11.4 RPS15AP11 KRT18P5 UBE2V1P1 PRR27 TP63 RP11-574F21.3 HNRNPA1P3
